meiotic chromosome separation
Schizosaccharomyces pombe, Gene Ontology annotations

The process in which chromosomes are physically detached from each other during meiosis.

Identifier: GO:0051307
Synonyms: chromosome separation during meiosis; meiotic chromosome resolution
Parent terms: is a chromosome separation; is a meiotic cell cycle process; part of meiotic chromosome segregation
Child terms with annotated genes: meiotic sister chromatid separation (2)
Aspect: biological process
Evidence codes: IBA biological aspect of ancestor; IMP mutant phenotype; NAS non-traceable author statement

Genes annotated directly (2):
- cut1 (separase): involved in, IMP PMID:14532136; NAS PMID:14532136; IBA
- cut2 (securin cut2): involved in, NAS PMID:14532136

Complexes and other annotated entities (1):
- Separin-securin complex: involved in, NAS PMID:14532136

Further genes annotated to more specific terms (2):
hhp1, hhp2
